Tln2
Mus musculus, miEAA, miRTarBase mature

microRNAs (15):
- mmu-miR-103-3p
- mmu-miR-107-3p
- mmu-miR-1195
- mmu-miR-1199-5p
- mmu-miR-139-5p
- mmu-miR-1906
- mmu-miR-298-5p
- mmu-miR-3082-5p
- mmu-miR-3089-5p
- mmu-miR-511-3p
- mmu-miR-5135
- mmu-miR-709
- mmu-miR-759
- mmu-miR-804
- mmu-miR-9-5p
